# ventral rectus

Organism: Danio rerio
Source: ZFIN single-gene phenotypes, by affected structure or process
Aspect: zebrafish anatomy

Extraocular muscle that inserts at the scleral-corneal junction on the ventral side of the eye.  The insertion point of the ventral oblique and the ventral rectus overlap in adult fish. The ventral rectus is innervated by the oculomotor nerve.

Genes whose perturbation gives this phenotype (3):
- pax3a (paired box 3a): (aplastic) WT + MO2-pax3a ZDB-PUB-090505-16
- thraa (thyroid hormone receptor alpha a): (morphology) WT + MO2-thraa ZDB-PUB-121205-29; (decreased amount) WT + MO2-thraa ZDB-PUB-121205-29
- six1b (SIX homeobox 1b): (aplastic) WT + MO1-six1b ZDB-PUB-090505-16; (aplastic) twu3Tg + MO1-six1b ZDB-PUB-090505-16

Identifier: ZFA:0000457
Synonyms: inferior rectus; ventral recti
Parent terms: is a muscle; part of extraocular musculature
